# N-methyltransferase activity

Organism: Rattus norvegicus
Source: Gene Ontology annotations
Aspect: molecular function
Evidence codes: IBA biological aspect of ancestor; IEA electronic annotation; ISO sequence orthology

Catalysis of the transfer of a methyl group to the nitrogen atom of an acceptor molecule.

Genes annotated directly (3):
- Prmt1 (protein arginine methyltransferase 1): enables, ISO
- Inmt (indolethylamine N-methyltransferase): enables, IBA
- Hnmt (histamine N-methyltransferase): enables, IEA; ISO

Genes annotated directly: enables, IEA (10):
Mettl22 Eef2kmt Mettl18 Thumpd3 Vcpkmt Mettl21a Mettl5 Mettl21cl1 Hemk1 Mettl23

Further genes annotated to more specific terms (89):
Prmt5 Setd3 Kmt5c Kmt2c Setd4 Ezh1 Prmt7 Prdm6 Ehmt1 Wdr5 LOC120093070 Ezh2 LOC120093163 Jarid2 Fbl Fbll1 Prdm8 Ehmt2 Dot1l ENSRNOG00000063631 Smyd1 Dimt1 Suv39h2 Fbxo11 Prdm2
Kmt5b Ash1l Carnmt1 Antkmt Prmt3 Carm1 Kmt5a Nsd2 Prmt6 Trmt1l Etfbkmt Prmt1l1 Kmt2d Eef1akmt4 Trmt1 Setmar Prdm9 Alg9 Gnmt Setdb1 Tfb1m Mettl15 Smyd3 Nnmt Setd6
Mettl9 Setd7 Prmt2 Eef1akmt2 Ndufaf7 Mettl21c Camkmt Smyd5 Pnmt Prmt8 Mettl13 Setbp1 Eef1akmt3 Setd2 Trmt11 Smyd2 Prmt9 Smyd4 Setd1a Tp53bp1 Tfb2m Pemt Mecom Nsd3 Atpsckmt
Rnmt Kmt2b Spout1 Prdm16 Hemk2 Setdb2 Eef1akmt1 Kmt2a Nsd1 Setd1b Suv39h1 Setd5 Kmt5al1 Zcchc4

Identifier: GO:0008170
Parent terms: is a methyltransferase activity
Child terms with annotated genes: rRNA (adenine-N6,N6-)-dimethyltransferase activity (3); phosphatidyl-N-methylethanolamine N-methyltransferase activity (1); mRNA 5'-cap (guanine-N7-)-methyltransferase activity (1); phenylethanolamine N-methyltransferase activity (1); phosphatidylethanolamine N-methyltransferase activity (1); nicotinamide N-methyltransferase activity (1); rRNA (adenine-N6-)-methyltransferase activity (3); arginine N-methyltransferase activity (13); lysine N-methyltransferase activity (63); glycine N-methyltransferase activity (1); protein-L-histidine N-tele-methyltransferase activity (2); protein-glutamine N-methyltransferase activity (4); histamine N-methyltransferase activity (1); rRNA (uridine-N3-)-methyltransferase activity (2); rRNA (cytosine-N4-)-methyltransferase activity (1); protein-L-histidine N-pros-methyltransferase activity (2); tRNA (guanine(10)-N2)-methyltransferase activity (1); tRNA (guanine(26)-N2)-dimethyltransferase activity (1); tRNA (guanine(6)-N2)-methyltransferase activity (1); tRNA (guanine(7)-N2)-methyltransferase activity (1); tRNA (guanine(27)-N2)-dimethyltransferase activity (1)
